cAMP-dependent protein kinase regulator activity
Danio rerio, Gene Ontology annotations

Modulation of the activity of the enzyme cAMP-dependent protein kinase.

Identifier: GO:0008603
Synonyms: 3',5' cAMP-dependent protein kinase regulator activity; 3',5'-cAMP-dependent protein kinase regulator activity; adenosine 3',5'-cyclophosphate-dependent protein kinase regulator activity; cyclic AMP-dependent protein kinase regulator activity
Parent terms: is a protein kinase regulator activity
Child terms with annotated genes: cAMP-dependent protein kinase inhibitor activity (6)
Aspect: molecular function
Evidence codes: IEA electronic annotation

Genes annotated directly: enables, IEA (4):
prkar1aa, prkar2aa, prkar2b, prkar1b

Further genes annotated to more specific terms (3):
pkig pkia pkib
